Organism: Danio rerio
Source: FishEnrichr library GO Biological Process 2018
Set type: genes annotated to a Gene Ontology biological process

Genes (51):
epha4b ltk epha6 fgfr1b ntrk3b ret ryk si:ch73-40a2 pdgfra tek LOC100329589 epha4l erbb2 flt3 epha8 igf1rb fgfr1a epha3 ntrk3a kdrl ror2 mertka erbb3b ephb4b lmtk2
igf1ra tyro3 ddr2a ddr2l ros1 ntrk2a flt4 ephb2b alk ror1 epha2a epha4a ddr2b ddr1 ntrk2b insrb ephb3 epha2b insra ephb2a ephb1 ephb4a flt1 ephb6 musk
epha7

Set: negative regulation of response to stimulus (GO:0048585)
